# NADP+ metabolic process

Organism: Escherichia coli K-12
Source: Gene Ontology annotations
Aspect: biological process
Evidence codes: IEA electronic annotation

The chemical reactions and pathways involving nicotinamide adenine dinucleotide phosphate (NADP+), a coenzyme that interconverts with its reduced form, NADPH, in many redox and biosynthetic reactions.

Genes annotated directly (1):
- sthA (soluble pyridine nucleotide transhydrogenase): involved in, IEA

Further genes annotated to more specific terms (16):
alsE, gnd, nadK, nudC, pgl, pntA, pntB, rpe, rpiA, rpiB, sgcE, talA, talB, tktA, tktB, zwf

Identifier: GO:0006739
Synonyms: NADP (oxidized) metabolic process; NADP (oxidized) metabolism; NADP (reduced) metabolic process; NADP (reduced) metabolism; NADP metabolic process; NADP metabolism
Parent terms: is a purine nucleotide metabolic process; is a nicotinamide nucleotide metabolic process
Child terms with annotated genes: NADPH regeneration (14); NADP+ biosynthetic process (1); NADP+ catabolic process (1)
